Organism: Homo sapiens
Source: Harmonizome dataset Pathway Commons Protein-Protein Interactions
Set type: interacting protein
Association: protein-protein associations from low-throughput or high-throughput protein-protein interaction data
Measurement: association by data aggregation

Genes (505):
ABCF1 ABCF3 ACTB ACTL6A ACTR1A ACTR2 ADNP AFG2A AHNAK AKAP8 ANAPC1 ANAPC2 ANAPC7 ANLN ANXA11 ANXA7 AP1B1 APP ARCN1 ARFIP1 ARGLU1 ARHGEF1 ARHGEF2 ARID1A AURKB
BARD1 BAZ1A BCAS2 BCLAF1 BID BRD2 BRD4 BRD7 BRD8 BTAF1 BUB1 BUB1B BUB3 BZW1 CAPG CAPZA1 CARD10 CCNB1 CCNT1 CCT2 CCT3 CCT4 CCT5 CCT6A CCT7
CCT8 CDC16 CDC20 CDC23 CDC27 CDC5L CDC73 CDK9 CDKN2AIP CHD1L CHD8 CHEK1 CHERP CKAP5 CLASP1 CLINT1 CNOT1 CNOT10 CNOT12 CNOT3 COPA COPB1 COPB2 COPG1 COPG2
COPS5 CPSF2 CPSF3 CPSF7 CSE1L CSTF3 CTNNA1 CTNND1 CUL1 CWC15 DCTN2 DDB1 DDX17 DDX19A DDX19B DDX39A DDX39B DDX3X DDX41 DDX42 DDX47 DDX5 DDX6 DEPDC7 DIAPH1
DIDO1 DMAP1 DNAJA1 DNM1L DNM2 DOCK5 DOCK8 DRG1 DSP DTYMK DYNC1H1 DYNC1LI1 DYNC1LI2 ECT2 EDC4 EEF1A1 EFTUD2 EHD1 EHD4 EHMT1 EIF2B4 EIF2D EIF2S3 EIF3B EIF3G
EIF3I EIF4A1 EIF4A2 EIF4A3 EIF4G2 EIF5B ELAVL1 ELF2 ELP1 ENAH EPB41L3 EPPK1 EPS8L2 ERAL1 ERCC1 ERCC6L ETF1 ETV6 EWSR1 EXOC2 EXOC4 EXOC5 EXOC7 EXOSC10 FAF1
FANCD2 FANCI FASN FEN1 FERMT1 FHOD1 FUS GAPDH GATAD2A GCN1 GEMIN4 GEMIN6 GMPS GNAS GNB3 GOLGB1 GPS2 GSDME GTF2I GTF3C2 GTF3C5 GTPBP1 GULP1 HAUS7 HBS1L
HDAC1 HDAC2 HDLBP HELLS HIC1 HIP1R HIRA HLTF HNRNPA2B1 HNRNPC HNRNPF HNRNPH1 HNRNPK HNRNPM HNRNPU HSP90AA1 HSP90AB1 HSP90B1 HSPA12A HSPA5 HSPA6 HSPA8 HSPB1 HSPD1 HUWE1
ILF2 INTS1 INTS3 INTS6 INTS8 IPO5 IPO7 IPO9 IQGAP1 ITPK1 KANSL1 KDM1A KHDRBS1 KIF11 KIF21A KIF2C KIF4A KNL1 KPNA2 KPNB1 LAS1L LENG9 LIG4 LIMS1 LMNA
LMO7 LRRC1 LRRC40 LRWD1 MACF1 MAD1L1 MAGEE2 MAP2K4 MAP2K7 MAP7 MARK2 MATR3 MDN1 MED12 MED12L MED16 MED4 MELK MPP2 MRE11 MSH2 MSH6 MTA2 MTA3 MTREX
MVP MYBBP1A MYH9 MYO15B NACC1 NAT10 NBN NCAPD2 NCAPH NCOR1 NDC80 NELFB NF1 NFKB2 NIBAN2 NIPBL NONO NPM1 NRG1 NSF NSUN5 NUDC NUDT21 NUF2 NUP107
NUP155 NUP93 ORC2 ORC3 OXSR1 PAK4 PARP1 PARVA PARVB PCBP1 PCBP2 PCNT PDK2 PDLIM7 PELO PFKM PFKP PHGDH PICALM PKN2 PLEC PLK1 PLRG1 PNN POLD1
POLR1C POLR3D POLR3E PPFIA1 PPM1D PPP1CA PPP2R1A PRCC PRKDC PRP4K PRPF19 PRPF3 PRPF6 PRPF8 PSMC1 PSMC2 PSMC3 PSMC4 PSMC5 PSMC6 PSMD1 PSMD11 PSMD12 PSMD13 PSMD2
PSMD3 PSTPIP2 PTBP1 PTBP2 PTBP3 PUM1 RACGAP1 RAD18 RAD50 RALY RANBP2 RANGAP1 RAVER1 RBBP4 RBBP5 RBBP7 RBM17 RBM39 RBM4 RBM45 RBM7 RBMX RCOR1 RFC2 RFC3
RFC4 RFC5 RFX1 RFX5 RIF1 RNF130 RNF17 RNF32-DT ROCK2 RPL13 RPL22 RPL24 RPL31 RPLP0 RPS13 RPS6KA4 RPS6KB2 RTCB RUVBL1 RUVBL2 RXRB SART1 SCAF8 SCRIB SCYL2
SEC23A SEC24C SEH1L SENP3 SEPTIN9 SETX SF3A1 SF3A2 SF3A3 SF3B1 SF3B2 SF3B3 SFI1 SFPQ SHC1 SHROOM3 SIN3A SMARCA5 SMARCAD1 SMARCB1 SMARCC1 SMARCC2 SMARCD1 SMARCE1 SMC1A
SMC2 SMC3 SMC4 SMCHD1 SMN2 SNAPC4 SNRNP200 SNRNP40 SNRNP70 SNRPA SNRPA1 SNRPD1 SNRPD3 SNRPE SNW1 SNX12 SNX2 SPEN SPTAN1 SPTBN1 SREK1 SRP54 SRP68 SRP72 SRRM1
SRSF1 SRSF4 SRSF7 SSUH2 STAB1 STAG2 STAT3 STK24 SUGT1 SUMO1 SUPT16H SYMPK TAF15 TAF5L TANC2 TARDBP TBL1XR1 TCP1 THAP1 THRAP3 TIAL1 TLN1 TLN2 TMOD3 TMPO
TNFAIP2 TNPO1 TPR TPX2 TRAP1 TRIM21 TRIM28 TRIP13 TRMT1L TRRAP TRUB1 TSG101 TUBA1C TUBA4A TUBB TUBB4B TUBG1 TUBGCP2 TUBGCP3 TUBGCP4 TWF1 U2AF1 U2AF2 U2SURP UBA5
UBE2M UBE2N UBE2S UBL4A UBN1 UCHL5 UMPS UNC45A UPF1 UPF2 USO1 USP10 USP24 USP39 VIM VPS33A VPS33B VPS36 VPS51 WDR18 WDR33 WRNIP1 XPO5 XRN2 YEATS4
YLPM1 YWHAE ZBTB7C ZC3HC1 ZNF638

Set: HIC2
hypermethylated in cancer 2.  (NCBI Entrez Gene Database, 23119)
Link: http://www.ncbi.nlm.nih.gov/gene/23119
